Organism: Saccharomyces cerevisiae S288C
Source: Saccharomyces Genome Database phenotype annotations

Genes whose perturbation gives this phenotype (15):
- DOA4 (ubiquitin-specific protease DOA4): null, classical genetics PMID:18806212
- GAL83 (Gal83p): reduction of function, classical genetics, phenotype was assessed in a sip1 sip2 null background to isolate the gal83 phenotype PMID:23184934
- GRR1 (SCF ubiquitin ligase complex subunit GRR1): null, classical genetics PMID:1752413
- SNF1 (AMP-activated serine/threonine-protein kinase catalytic subunit SNF1): reduction of function, classical genetics PMID:6392017; null, classical genetics, complete inactivation of the kinase in with growth assay; similar results with S214C, S214L, S214N,  PMID:27524664; null, classical genetics, complete inactivation of the kinase with this growth assay PMID:27524664; 1 more
- SNF2 (SWI/SNF catalytic subunit SNF2): reduction of function, classical genetics PMID:6392017
- SNF3 (glucose sensor): reduction of function, classical genetics PMID:6392017
- SNF4 (AMP-activated serine/threonine-protein kinase regulatory subunit SNF4): null, classical genetics PMID:6392017
- SNF5 (Snf5p): reduction of function, classical genetics PMID:6392017
- SNF6 (Snf6p): reduction of function, classical genetics PMID:6392017
- SNF7 (ESCRT-III subunit protein SNF7): null, classical genetics PMID:1752413; null, classical genetics PMID:18806212; null, classical genetics PMID:12049748
- SNF8 (ESCRT-II subunit protein SNF8): null, classical genetics PMID:1752413; null, classical genetics PMID:18806212
- STP22 (ubiquitin-binding ESCRT-I subunit protein STP22): null, classical genetics PMID:18806212
- STT4 (1-phosphatidylinositol 4-kinase STT4): conditional, classical genetics, permissive temperature PMID:10913179
- VPS20 (ESCRT-III subunit protein VPS20): null, classical genetics PMID:18806212
- YGR122W (uncharacterized protein): null, classical genetics PMID:12049748

Phenotype: utilization of carbon source: absent (raffinose)
Parent terms: is a utilization of carbon source: absent
